autosomal recessive intellectual developmental disorder 6
Rattus norvegicus, Rat Genome Database disease ontology annotations

An autosomal recessive intellectual developmental disorder that has material basis in homozygous mutation in the ionotropic glutamate receptor-6 gene (GRIK2) on chromosome 6q16.

Identifier: DOID:0081182
Synonyms: INTELLECTUAL DISABILITY, AUTOSOMAL RECESSIVE 6; Mental Retardation, Autosomal Recessive 6; MRT6
Parent terms: is a autosomal recessive intellectual developmental disorder
Evidence codes: ISO sequence orthology

Genes annotated directly (1):
- Grik2 (glutamate ionotropic receptor kainate type subunit 2): ISO from CTD; ISO from ClinVar; ISO from OMIM
